Set: haltere development (GO:0007482)
Species: Drosophila melanogaster
Database: FlyEnrichr library GO Biological Process GeneRIF
Set type: genes linked to the term through PubMed papers that mention both

Genes (10):
bi, hth, Scm, Ubx, salm, hh, Mmp1, dpp, Dll, rn
